Restless Legs Syndrome
Homo sapiens, DisGeNET, curated associations

UMLS: C0035258
Class: Disease or Syndrome

Associated genes (5):
- BTBD9 (BTB domain containing 9): score 0.70; CTD; 1 papers
- MEIS1 (Meis homeobox 1): score 0.50; CTD; 2 papers
- PTPRD (protein tyrosine phosphatase receptor type D): score 0.47; CTD; 1 papers
- TF (transferrin): score 0.31; CTD; 1 papers
- POMC (proopiomelanocortin): score 0.30; CTD; 1 papers
